Organism: Macaca mulatta
Source: Gene Ontology annotations
Aspect: biological process
Evidence codes: IBA biological aspect of ancestor; IEA electronic annotation; ISS sequence or structural similarity

Genes annotated directly (1):
- CCL3 (chemokine (C-C motif) ligand 3): involved in, ISS

Genes annotated directly: involved in, IBA (12):
CCL1, CCL16, CCL19, CCL2, CCL21, CCL22, CCL25, CCL26, CCL4L1, CCL8, CX3CL1, LOC100430627

Genes annotated directly: involved in, IBA; IEA (6):
- CCL11 (C-C motif chemokine ligand 11)
- CCL13 (C-C motif chemokine ligand 13)
- CCL5 (C-C motif chemokine ligand 5)
- CCL7 (C-C motif chemokine ligand 7)
- LGALS3 (galectin 3)
- SCG2 (secretogranin II)

GO term: eosinophil chemotaxis
The movement of an eosinophil in response to an external stimulus.
Identifier: GO:0048245
Parent terms: is a granulocyte chemotaxis; is a eosinophil migration
